# dipeptide transmembrane transport

Organism: Homo sapiens
Source: Gene Ontology annotations
Aspect: biological process
Evidence codes: IEA electronic annotation

The directed movement of a dipeptide across a membrane by means of some agent such as a transporter or pore. A dipeptide is a combination of two amino acids linked together by a peptide (-CO-NH-) bond.

Genes annotated directly (1):
- MFSD1 (major facilitator superfamily domain containing 1): involved in, IEA

Further genes annotated to more specific terms (4):
- SLC15A2 (solute carrier family 15 member 2)
- SLC15A1 (solute carrier family 15 member 1)
- SLC15A4 (solute carrier family 15 member 4)
- SLC15A3 (solute carrier family 15 member 3)

Identifier: GO:0035442
Synonyms: dipeptide membrane transport
Parent terms: is a oligopeptide transmembrane transport; is a dipeptide transport
Child terms with annotated genes: dipeptide import across plasma membrane (4)
